Transcription factor: BCL6 (BCL6 transcription repressor)
Species: Homo sapiens
Database: ChEA3 tissue library, prostate
Content: genes co-expressed with the factor in samples of this tissue

Co-expressed genes (300):
ADAMTS9, ZFP36, ARHGAP26, EMP1, ITPKC, FOSL2, CHD2, PER2, LRRC4, IRF1, CSRNP1, ATXN7, ELF2, VMP1, BHLHE40, EGR1, ADAMTS4, GADD45B, NFATC2, RAPGEF2, RUNX1, RUFY3, MIDN, KDM6B, MTUS1,
HIVEP3, NFIL3, RP11-631M6.3, TSC22D2, GTPBP1, MRNIP, NFKBIZ, YPEL2, FBXO32, KLF6, SLC25A25, ARRDC3, CYP3A5, PRKCE, ATF3, AASS, AUTS2, SOCS2, PLAGL1, FRMD4B, EGR3, SOD2, RNF144B, TRIB1, TBC1D8,
SPIDR, TCF7L2, BCL3, ARID5A, SOCS3, KLF4, ZNF460, PELI1, KDM7A, BCL2, RP11-211G3.2, PIM1, RASGEF1B, RBM47, USP53, ZSWIM6, ARID5B, HIVEP1, FOSB, AFF1, XRN1, SYTL4, MAML2, FAM120B, NPAS2,
STAT3, GRAMD4, ELF3, FNIP2, ZNF274, EGR2, HECA, PCDHGB7, ENTPD4, RPL29P14, NAMPT, KLF9, RP11-274B21.1, NDEL1, INSR, MUC20, NR4A3, MIDEAS, AKNA, ETS2, ALPK1, SIPA1L2, HIVEP2, RPS12P26, REL,
RNF213, ETV6, BAZ2B, CFLAR, NIPBL, PDE4B, RGPD6, MMP19, IL6ST, MUC4, LRRTM2, PELI2, CREBRF, CYLD, PLEKHM1P1, ZHX2, BACH2, TGIF1, ARAP2, EP300, KMT2E, FAM193A, BTG2, NFATC1, AFF4,
ANKRD36C, SH3BP2, ZNF331, TCP11L2, SATB1, ATXN1, LMCD1, GSAP, TMEM165, FBXL7, ZSWIM4, CBLB, LRRFIP2, JUNB, SMG1, REV1, KLF3, RP11-437B10.1, JUN, KMT2A, AFDN, ARHGEF5, CRISPLD2, SLC2A3, GABRE,
RP11-188C12.2, RP11-613M10.9, CARINH, IL7, DICER1, VPS13D, YBX3, TET2, PPP1R15A, SETD5, NPIPB4, RPGR, BACE2, PCF11, IKBKB, CLIC6, SHROOM4, MROH5, RRBP1, RGS12, TEAD3, ATP6V0A1, CLMN, CLN8, PDLIM3,
AHI1, DNAH1, IRF2, AC016549.1, INO80D, RPL3P6, MYO5B, SYNJ2, AC008810.1, AL135745.1, GABRP, ATP5PDP4, RASEF, RND1, TCIM, CREB3L1, AC009060.1, LARGE1, PPM1B, RGPD5, AP000347.2, SFMBT2, ZNF655, TIPARP, ANKRD44,
ZNF83, CEBPD, SECISBP2, TCF7, SESTD1, CX3CL1, RBPMS, NEDD9, SH3D19, RIPOR3, NOTCH4, SH3BP4, AMPD3, SMG6, FAM133B, GTF2IRD2B, FGFR1, TEP1, SAMD4B, AKAP13, CYTH1, HELB, SPDYE16, CCDC149, RHOB,
HDAC4, RGPD8, PNRC1, SPEN, HYPK, SIK3, RORA, WHAMM, SMG1P7, UTY, FNBP4, SRRM2, TACC1, AOPEP, CEACAM1, CPEB4, BACH1, MXD1, SUSD6, CEP68, KIF13B, FOXO1, MACF1, FNBP1, CNKSR3,
ADAMTSL4, SERPINB9, GSDMB, GRHL1, PALLD, SPDYE10, ZNF217, ATP6V0E1P1, KIAA1217, NLRC5, NFAT5, AC002366.3, LIPH, CHD7, SETBP1, RASGRP3, ITSN2, GPRIN3, SLMAP, SPATA31G1, SYNE2, ZNF292, SPDYE5, ZFP36L2, PLEKHG2,
CMYA5, GABBR1, PPP1R13B, APOL6, PITPNC1, ZNF160, ETF1P2, ACHE, FILIP1L, CCSER1, ATAD2B, S1PR3, ANKRD36B, TTC21A, JUND, DDX3Y, ZNF407, CLIP1, SMG1P3, TCAF2, CEMIP2, RNF152, PHYKPL, PARD3B, KANSL3
